# heme biosynthetic process

Organism: Aspergillus nidulans FGSC A4
Source: Gene Ontology annotations
Aspect: biological process
Evidence codes: IBA biological aspect of ancestor; IEA electronic annotation

The chemical reactions and pathways resulting in the formation of heme, any compound of iron complexed in a porphyrin (tetrapyrrole) ring, from less complex precursors.

Genes annotated directly (1):
- cox10 (protoheme IX farnesyltransferase): involved in, IEA

Genes annotated directly: involved in, IBA; IEA (6):
ANIA_07752, hemA, hem13, ANIA_02733, ANIA_00121, ANIA_01403

Further genes annotated to more specific terms (3):
ANIA_04774, ANIA_06710, cox15

Identifier: GO:0006783
Synonyms: haem biosynthesis; haem biosynthetic process; heme anabolism; heme biosynthesis; heme formation; heme synthesis
Parent terms: is a porphyrin-containing compound biosynthetic process; is a heme metabolic process; is a pigment biosynthetic process
Child terms with annotated genes: heme A biosynthetic process (2); heme B biosynthetic process (1); siroheme biosynthetic process (2)
